Transcription factor: HOXB8 (homeobox B8)
Species: Homo sapiens
Database: ChEA3 tissue library, prostate
Content: genes co-expressed with the factor in samples of this tissue

Co-expressed genes (300):
SLC13A2, CEACAM21, KLHL14, PAX2, SPINK4, TBX20, GSTM1, CLU, GAL3ST1, BIRC7, KRT83, S100A6, DEFB124, PPP1R14A, RP11-578F21.6, BCO1, CTD-2587H24.4, ATP13A4, RHOXF1, HAND1, NPAS1, TSKS, AC002985.3, PSD, SNCG,
XPNPEP2, CIDEA, FABP4, CES5A, LGALS12, SEL1L2, CTD-2026G22.1, HAS1, SLC39A12, RP5-874C20.8, SLC5A7, SKAP1, NT5C3AP1, CHURC1-FNTB, FXYD6-FXYD2, EGFL6, IL13, RASGEF1C, BTBD16, CTD-2528L19.4, RP3-369A17.6, VASP, SLN, TH, COX7A1,
VIP, CASR, AURKC, PALM3, SNX31, CES1P1, HCST, NYAP1, ANGPTL5, RP11-244E17.1, MAMSTR, TNNI2, MROH2A, SYN1, SHD, PIK3C2G, WDR49, ART5, PIWIL4, NR1H4, CD81, KCNN1, GLT1D1, RIT2, MYL6,
INMT-MINDY4, SLC26A3, SLC6A12, ARPC4-TTLL3, REM1, TNNT3, PTGS1, P2RX6, AOC4P, IGLV8-61, PLAAT5, CLDN2, TMEM132C, HSPA12B, GRIN3B, GFRA3, DRC10, STX4, ZIM2, PKD2L1, ADCY8, RP11-459D22.1, DYNC1I1, CH17-224D4.2, PAX8,
CCDC102A, RARRES2, TULP2, PPP1R36, PATE1, EVPLL, ALG1L1P, MCOLN1, CRB2, KCNIP1, PSME1, CSNK1A1P1, POU3F3, CUTC, RTN2, CCDC178, CRISP1, REEP2, TCEA2, WASHC3, TSNAXIP1, GAP43, SEMG2, ZHX1-C8orf76, NCAPH2,
IL11RA, ARHGEF25, TBX4, PRMT2, SEMG1, MFGE8, MYO18B, EMID1, RHOBTB2, RAB3IL1, LGI4, IL34, MMP17, CTC-260E6.2, AC008074.1, NDFIP1P1, ASTL, ZFYVE21, PNMT, SLC26A10P, DNAAF19, PDK2, SH3GL1P3, ZNF833P, TYROBP,
HTATIP2, RSPO2, CTB-127M13.1, CTSF, TOR1AIP1, PATE3, RABAC1, PKIG, GNA14, SLC2A8, TLE5, BFSP1, CYP4F8, BATF, ZDHHC1, PAM, TNNT2, HS3ST6, GPX4, SEZ6L, IFFO1, SYS1-DBNDD2, CCDC61, SLC9A5, SPAG7,
DCTN2, FAM167A, HHEX, ZNF846, AQP2, PDE4A, MIR1199, CPNE6, SCG5, VAT1, EIF1, PMM1, HCFC1R1, EGFL7, RBP1, BAG2, TRIP10, FHL1, THPO, HYI, RNF130, GEM, EMX2, PRX, ADGRB3,
HOXB6, AMPH, HPD, KCND1, AC002310.11, ASB16, USH1C, ENPP3, HOXB9, SLC35D2, RADIL, CIZ1, NSMCE4A, COLEC10, C3orf36, MTA3, CTNNAL1, TLN1, AC084219.2, NIPSNAP3B, CD19, PRPH, CIB2, RAB34, TAC1,
ZNF222, TRPA1, OPTN, KCNJ5-AS1, MYOZ1, RPL17P46, RPL7L1P3, KAT5, SMIM26, RP3-342P20.2, DNAAF11, ADCY3, PMF1-BGLAP, CCDC69, TMEM101, RALBP1, OSMR, DBNDD2, GSTM4, MFSD2A, EIF2D, XRCC1, MELTF, CNTNAP1, PDLIM7,
RUNDC3B, CATSPER3, ACSL6, RPS16, ODAD4, PTPRN, PPP1R12C, CST6, MUC6, ALKAL2, STMN2, ADAMTSL5, KIF25, RAB23, TMEM219, HNF1B, CAVIN3, OCEL1, CCNI2, SLC30A8, MBIP, SLC8A3, PKHD1L1, TDRD7, HEPH,
TRAPPC1, TJAP1, RADX, DCTN1, BARHL2, EXOC2, DBH, PIP4P2, SLC29A1, CDO1, HLA-DRB1, PATE2, HOXB3, KCNIP3, RAP1A, PPP1R35, CYYR1, KCNJ16, TDRD3, PCSK4, DPEP2, CTNS, U2AF1L4, MSANTD3-TMEFF1, CCDC9
